Disease: CARDIOMYOPATHY, INFANTILE HYPERTROPHIC
Species: Homo sapiens
Database: DisGeNET, all sources
UMLS: C2748884
Class: Disease or Syndrome

Score 0.3 or more (1):
- MT-ATP8 (mitochondrially encoded ATP synthase 8)

Score 0.1 to 0.3 (1):
MT-ATP6

Score below 0.1, mostly text-mined (7):
- COX15 (cytochrome c oxidase assembly factor COX15)
- SCO2 (synthesis of cytochrome C oxidase 2)
- ELAC2 (elaC ribonuclease Z 2)
- COX10 (cytochrome c oxidase assembly factor heme A:farnesyltransferase COX10)
- MYBPC3 (myosin binding protein C3)
- MYL3 (myosin light chain 3)
- NDUFAF1 (NADH:ubiquinone oxidoreductase complex assembly factor 1)
